# intracellular cholesterol transport

Organism: Macaca mulatta
Source: Gene Ontology annotations
Aspect: biological process
Evidence codes: IBA biological aspect of ancestor; IEA electronic annotation

The directed movement of cholesterol, cholest-5-en-3-beta-ol, within cells.

Genes annotated directly (4):
- NPC2 (NPC intracellular cholesterol transporter 2): involved in, IEA; IBA
- RELCH (RAB11 binding and LisH domain, coiled-coil and HEAT repeat containing): involved in, IEA; IBA
- STAR (steroidogenic acute regulatory protein): involved in, IBA; IEA
- STARD4 (StAR related lipid transfer domain containing 4): involved in, IBA; IEA

Genes annotated directly: involved in, IEA (11):
ABCA1, ABCG1, GRAMD1A, GRAMD1B, GRAMD1C, NPC1, OSBP, OSBPL1A, OSBPL2, SERAC1, TSPO2

Further genes annotated to more specific terms (10):
DCTN1 LDLR LDLRAP1 PIP4K2A RAB7A TPCN2 VPS51 VPS52 VPS53 VPS54

Identifier: GO:0032367
Parent terms: is a cholesterol transport; is a intracellular sterol transport
Child terms with annotated genes: receptor-mediated endocytosis involved in cholesterol transport (2); vesicle-mediated cholesterol transport (6); lysosome to ER cholesterol transport (5)
